Organism: Candida albicans SC5314
Source: Gene Ontology annotations
Aspect: molecular function
Evidence codes: IBA biological aspect of ancestor; IEA electronic annotation

Genes annotated directly (4):
- CAALFM_C202490CA (putative acid anhydride hydrolase): enables, IEA; IBA
- ENA21 (Ena21p): enables, IEA
- SPF1 (ion-transporting P-type ATPase): enables, IBA
- ENA2 (Na(+)-exporting P-type ATPase): enables, IEA

Further genes annotated to more specific terms (19):
- CAALFM_C110750CA (H(+)-transporting V0 sector ATPase subunit e)
- CAALFM_C113280CA (H(+)-transporting V0 sector ATPase subunit c'')
- CCC2 (Cu(2+)-transporting P-type ATPase)
- CRP1 (Crp1p)
- CUP5 (H(+)-transporting V0 sector ATPase subunit c)
- PMA1 (H(+)-exporting P2-type ATPase)
- PMC1 (calcium-transporting ATPase)
- PMR1 (Ca(2+)/Mn(2+)-transporting P-type ATPase)
- STV1 (Stv1p)
- TFP1 (H(+)-transporting V1 sector ATPase subunit A)
- VMA10 (H(+)-transporting V1 sector ATPase subunit G)
- VMA11 (H(+)-transporting V0 sector ATPase subunit c')
- VMA13 (H(+)-transporting V1 sector ATPase subunit H)
- VMA4 (H(+)-transporting V1 sector ATPase subunit E)
- VMA5 (H(+)-transporting V1 sector ATPase subunit C)
- VMA6
- VMA7 (H(+)-transporting V1 sector ATPase subunit F)
- VMA8 (H(+)-transporting V1 sector ATPase subunit D)
- VPH1 (H(+)-transporting V0 sector ATPase subunit a)

GO term: ATPase-coupled monoatomic cation transmembrane transporter activity
Enables the transfer of a solute or solutes from one side of a membrane to the other according to the reaction: ATP + H2O + cation(out) = ADP + phosphate + cation(in).
Identifier: GO:0019829
Synonyms: ATP-dependent cation transmembrane transporter activity; cation-transporting ATPase activity
Parent terms: is a monoatomic cation transmembrane transporter activity; is a active monoatomic ion transmembrane transporter activity; is a ATPase-coupled transmembrane transporter activity
Child terms with annotated genes: P-type calcium transporter activity (2); P-type proton-exporting transporter activity (1); P-type sodium transporter activity (2); P-type potassium transmembrane transporter activity (2); proton-transporting ATPase activity, rotational mechanism (14); P-type monovalent copper transporter activity (2)
